# CREB3L2 (cAMP responsive element binding protein 3 like 2)

Organism: Homo sapiens
Source: ChEA3 tissue library, osteoblast
Content: genes co-expressed with the factor in samples of this tissue

Co-expressed genes (300):
MBTPS2, HCN2, CHSY1, FAM171A1, USP7, FAM168A, FOXJ2, NAV1, PPP3CB, TENT4A, GANAB, MAGED1, PDIA3, UBP1, POFUT1, UBQLN2, OTUD3, PRRC1, RCOR1, EMC1, SMG7, SEC24B, WIPF2, CCDC47, CHAMP1,
FUBP3, LOXL2, BACE1, LMAN1, PIGCP1, MAPK1IP1L, RAB14, RBBP6, HNRNPUL2, DRC2, ADNP, RPRD2, PTP4A1, FAM120B, HMGXB4, BCOR, BPNT2, CALU, PAK2, MTPN, MAGEE1, UBE2R2, GALNT2, USPL1, TXNDC5,
OXSR1, ADAM9, RAB3A, PJA2, JRKL, GPATCH8, TMEM254, EVL, SEC24A, HSP90B1, PIAS3, FKTN, SEPTIN9, SMAP2, PICALM, RBAK, PPP2R5E, STIM2, SLC7A5, RP4-657E11.10, DPY19L1, AP1G1, BCL9, RBFOX2, VKORC1L1,
MMGT1, RP11-521C10.1, RPS6KA3, FBXO11, GLT8D1, SMC5, CTCF, MARCHF6, SEC24D, ITGB1, AADAT, CDC50A, RAB6A, TMEM131, MSANTD2, APAF1, NHLH1, SPTY2D1, AGFG1, PLAGL1, PPP1R12A, TRMT13, PITPNB, PPP1R15B, CLSTN1,
PHB1P9, PREP, WASF2, BMPR2, TAB2, SGCB, AC069282.6, MED14, ATF7, ZBED5, OSBP, CNTD1, PRP4K, B4GALT1, IKZF4, DLGAP4, USP14, SIRT1, SEPTIN2, UBE2G1, OTUD4, RNF111, FAF2, TMEM263, MTF1,
ATP2A2, ZNF180, RNF122, KLF7, IKZF5, KRAS, TGFBI, BRSK1, LPCAT2, UBA5, GATAD2B, SOS1, SYPL1, POGLUT3, GBF1, GOLGA8A, GOLIM4, TMEM167B, OPN1SW, RGPD6, TAF4, SLC16A9, STX2, ELMOD2, BAG5,
MOB1B, AKAP11, RPL5P30, ZNF41, TM9SF3, GPR107, MET, PAFAH1B1, LANCL1, MTMR1, MBOAT2, NFYA, KCTD9, SS18L1, CKAP4, TMEM87B, KMT5B, TOP2B, YAP1, MYADM, DROSHA, MYSM1, LRRC71, N4BP1, LSM14A,
ZDHHC6, ZNF146, GPR75, ZNF542P, DNM1L, RAB2B, SYNJ1, TMX3, SPEN, TNS1, VANGL1, ENTPD5, ERP44, PIGA, ATG9A, AIDA, ZBTB21, GALNT18, ZNF300, C14orf39, PDZK1, GPX8, USP48, IWS1, SSR1,
YY2, KLHDC10, ERLEC1, PRKAA1, GNG12, TMED10, GNB1, GTF2A1, OCLM, SRRM1, CCNT2, FAR1, SUCO, BIRC2, GALNT4, ENG, NIPBL, ATRN, SON, TGOLN2, SLC26A5, PHF13, KDELR2, MTMR12, AMMECR1L,
OGA, CLCF1, ARHGAP35, RPN2, POM121C, SLAIN2, CALM2P2, CTC-281F24.5, SRPRA, METTL4, GNRH1, SLC7A1, SOAT2, LTBP1, SH3BGRL3, GLYR1, KLHL20, USP42, P4HB, BDNF, EBF3, HCG9P5, PCDHGB5, TNFRSF10D, GLYAT,
MPRIP, AGAP9, ASTL, C11orf24, KLF10, SETD2, SLC30A9, ADCY7, PTGFRN, DNMBP, TBC1D25, APLP1, B4GALT4, MARCHF7, TEX56P, CCDC110, FAM3C, DAG1, ARL2BP, ENTPD4, REEP5, SDC4, GSPT2, IPO8, VLDLR,
GIT2, SPRED1, ARF6, FOXJ3, CCDC80, THAP12, ZMIZ1, TSHZ3, ZNF596, IGLV5-52, NCOA6, HNRNPDL, KIF1B, DCAF5, SAXO4, ERLIN2, LRRC37BP1, PDPK1, ZDHHC9, MAML1, ZC3H7A, LPGAT1, RIMKLB, UFL1, ABCB10
